Organism: Homo sapiens
Source: Gene Ontology annotations
Aspect: biological process
Evidence codes: IC inferred by curator

Genes annotated directly (1):
- GAA (alpha glucosidase): involved in, IC PMID:9505277

Further genes annotated to more specific terms (1):
SI

GO term: sucrose metabolic process
The chemical reactions and pathways involving sucrose, the disaccharide fructofuranosyl-glucopyranoside.
Identifier: GO:0005985
Synonyms: sucrose metabolism
Parent terms: is a disaccharide metabolic process
Child terms with annotated genes: sucrose catabolic process (1)
